Relations of Homo sapiens PDGFD in curated interaction databases, through Pathway Commons

PDGFD interacts with ACTR10 (IntAct/BioGRID) [PMID 28514442, 33961781]; ACTR1A (IntAct/BioGRID) [PMID 28514442]; ACTR1B (IntAct/BioGRID) [PMID 28514442, 33961781]; DCTN1 (IntAct/BioGRID) [PMID 28514442, 33961781]; DCTN2 (IntAct/BioGRID) [PMID 28514442]; DCTN3 (IntAct/BioGRID) [PMID 28514442, 33961781]; DCTN4 (IntAct/BioGRID) [PMID 28514442, 33961781]; DCTN5 (IntAct/BioGRID) [PMID 28514442, 33961781]; DCTN6 (IntAct/BioGRID) [PMID 28514442, 33961781]; ECI2 (IntAct/BioGRID) [PMID 28514442, 33961781]; GID4 (IntAct/BioGRID) [PMID 28514442]; HERC2 (BioGRID) [PMID 33961781]; HNF4A (BIND) [PMID 14988562]; KLHL22 (BioGRID) [PMID 33961781]; LRP2 (IntAct/BioGRID) [PMID 28514442, 33961781]; MAEA (IntAct/BioGRID) [PMID 28514442, 33961781]; NEURL4 (IntAct/BioGRID) [PMID 28514442, 33961781]; PDGFRB (HPRD) [PMID 14514732]; POTEE (IntAct/BioGRID) [PMID 28514442, 33961781]; PRKCI (IntAct/BioGRID) [PMID 28514442]; SEH1L (IntAct/BioGRID) [PMID 28514442, 33961781]; TAF1 (BIND) [PMID 12808131]; UBR1 (IntAct/BioGRID) [PMID 28514442, 33961781]; UBR5 (IntAct/BioGRID) [PMID 28514442, 33961781].
PDGFD is in a complex with PDGFRA (IntAct) [PMID 14681455, 15207811]; PDGFRB (IntAct) [PMID 11331882, 14681455, 15207811].